Organism: Rattus norvegicus
Source: Rat Genome Database disease ontology annotations
Evidence codes: ISO sequence orthology

Genes annotated directly (1):
- Klk4 (kallikrein-related peptidase 4): ISO from CTD; ISO from OMIM; ISO from ClinVar PMID:25741868

Disease: amelogenesis imperfecta type 2A1
An amelogenesis imperfecta that has material basis in homozygous mutation in the kallikrein-4 gene (KLK4) on chromosome 19q13.
Identifier: DOID:0110057
Synonyms: AI2A1; amelogenesis imperfecta, hypomaturation type, IIA1; amelogenesis imperfecta pigmented hypomaturation type; amelogenesis imperfecta pigmented hypomaturation type 1; amelogenesis imperfecta type IIA1; KLK4-RELATED CONDITION
Parent terms: is a autosomal recessive disease; is a Amelogenesis Imperfecta Hypomaturation Type
